Organism: Homo sapiens
Source: Harmonizome dataset Pathway Commons Protein-Protein Interactions
Set type: interacting protein
Association: protein-protein associations from low-throughput or high-throughput protein-protein interaction data
Measurement: association by data aggregation

Genes (349):
ABHD12, ACOT8, ACSL3, ACTB, AFG3L2, AIFM1, ALG1, ALYREF, ARCN1, ARFGEF1, ARFGEF2, ARL8A, ASPH, ATAD3A, ATAD3B, ATP1A1, ATP1B3, ATP2A2, ATP2B1, ATP5F1A, ATP5F1B, ATP5F1C, ATP5F1D, ATP5ME, ATP5MF,
ATP5MG, ATP5MK, ATP5PB, ATP5PD, ATP5PO, ATXN10, ATXN2L, AUP1, AURKB, BAG2, BANF1, BAX, BCAP31, BSG, BTRC, BZW1, C1QBP, C3, CALM1, CANX, CCDC124, CCDC47, CCDC85C, CCT2, CCT5,
CCT7, CDIPT, CEP57, CEPT1, CERS2, CHCHD3, CHCHD6, CHP1, CLPB, CLPP, CLPX, CLTA, CNTNAP1, COA6, COX17, COX4I1, COX5A, COX6C, COXFA4, CPT2, CSE1L, CUL1, CYB5B, CYB5R1, CYB5R3,
DAD1, DAGLB, DHCR7, DHRS7, DHRS7B, DMAC2L, DNAJA1, DNAJA2, DNAJA4, DNAJC11, DNAJC7, DPM1, ECPAS, EDC4, EEF1B2, EEF1G, EEF2, EIF2S1, EIF4A1, ELOB, ELOC, EMD, EPHX1, EPRS1, ERLIN2,
ESYT2, FAM162A, FAM186B, FANCD2, FANCI, FASTKD4, FBXW11, FKBP8, GCN1, GID8, GIGYF1, GIMAP5, GNB3, GTF3C3, GTF3C5, HACD3, HADHA, HADHB, HM13, HNRNPD, HNRNPDL, HNRNPK, HNRNPM, HSD17B12, HSP90AA1,
HSP90AB1, HSPA6, HSPBP1, IARS1, ICAM2, IMMT, IMPDH2, IPO9, IRAK1, IRS4, KPNA2, KPNB1, KRTCAP2, LAMP1, LETM1, LMAN1, LMAN2, LRPPRC, LYPLAL1, M6PR, MAD2L1, MAIP1, MAPK6, MARS1, MLF2,
MLLT11, MMS19, MSN, MTA2, NAP1L1, NCAPD3, NDUFA13, NDUFA5, NDUFA8, NDUFAF3, NDUFAF4, NDUFS3, NDUFS7, NEDD8, NFKB1, NIPSNAP1, NOMO3, NUCLEOLIN, NUP205, OSBPL8, PABPC1, PARK7, PARP1, PCBP1, PCBP2,
PCNA, PCYOX1, PGRMC1, PGRMC2, PHB1, PHB2, PHGDH, PIP4P1, PNKD, POLDIP2, POLR2H, PPP2CB, PPP2R1A, PPP2R1B, PPP2R5C, PPP2R5E, PPP6C, PREB, PRKDC, PSMD2, PSMD6, PTGES3, PTRH2, RAB10, RAB11A,
RAB14, RAB1B, RAB21, RAB5C, RAB6A, RAB7A, RAD23A, RANBP1, RANBP2, RANBP9, RBBP4, RCN2, RFT1, RNF213, RPL12, RPL13, RPL15, RPL17, RPL18, RPL19, RPL21, RPL22, RPL23, RPL23A, RPL26,
RPL27, RPL29, RPL3, RPL35, RPL36, RPL4, RPL5, RPL6, RPL7, RPL8, RPLP1, RPLP2, RPN1, RPN2, RPS14, RPS27, RPS28, RPS3A, RPS4X, RPS6, RPS6KA3, RPSA, RTN3, RTN4, RUVBL1,
RUVBL2, SACM1L, SCAMP3, SCO2, SDF4, SDHA, SEC22B, SEC61A1, SEC61B, SERBP1, SFXN1, SGPL1, SKP1, SLC16A1, SLC1A5, SLC25A1, SLC25A10, SLC25A11, SLC25A12, SLC25A13, SLC25A18, SLC25A3, SLC25A4, SLC25A5, SLC25A6,
SLC27A4, SLC37A4, SLC3A2, SLIRP, SMC4, SNRPF, SPTLC1, SRPRB, SRSF2, SSR1, SSR3, SSR4, ST13, STAT2, STAT3, STIP1, STOML2, STUB1, SV2A, SYNGR1, SYNJ2BP, TAGLN2, TARS2, TBC1D15, TECR,
TFRC, TIMM10, TIMM23, TIMM50, TM9SF2, TMED10, TMED2, TMEM109, TMEM192, TMEM205, TMEM33, TMX1, TNPO2, TNPO3, TNS2, TOMM22, TOMM70, TRIM28, TTC1, TUBB, TUBB2A, TUBB3, TUBB4A, TUBB4B, TUBB6,
TXN, UBC, UBE2C, UFL1, UQCRC1, UQCRC2, USP7, VAMP3, VAPA, VAT1, VDAC1, VDAC2, VIM, XPO1, XPO4, XPO5, XPOT, XRCC5, YBX1, YWHAB, YWHAE, YWHAZ, ZMPSTE24, ZNG1F

Gene set: ATP5J
ATP synthase, H+ transporting, mitochondrial Fo complex, subunit F6. Mitochondrial ATP synthase catalyzes ATP synthesis, utilizing an electrochemical gradient of protons across the inner membrane during oxidative phosphorylation. It is composed of two linked multi-subunit complexes: the soluble catalytic core, F1, and the membrane-spanning component, Fo, which comprises the proton channel. The F1 complex consists of 5 different subunits (alpha, beta, gamma, delta, and epsilon) assembled in a ratio of 3 alpha, 3 beta, and a single representative of the other 3. The Fo seems to have nine subunits (a, b, c, d, e, f, g, F6 and 8). This gene encodes the F6 subunit of the Fo complex, required for F1 and Fo interactions. Alternatively spliced transcript variants encoding different isoforms have been identified for this gene. A pseudogene exists on chromosome Yp11.[provided by RefSeq, Jun 2010] (NCBI Entrez Gene Database, 522)
Link: http://www.ncbi.nlm.nih.gov/gene/522
